PMC3652659 F3
Homo sapiens, Enrichr library PFOCR Pathways 2023

Study: PMC3652659
Set type: genes read from a pathway figure of a published paper
Resource: https://pfocr.wikipathways.org/

Genes (9):
- IFNG (interferon gamma)
- TH (tyrosine hydroxylase)
- CD14 (CD14 molecule)
- CXCL13 (C-X-C motif chemokine ligand 13)
- CXCR5 (C-X-C motif chemokine receptor 5)
- CD4 (CD4 molecule)
- CD40 (CD40 molecule)
- GC (GC vitamin D binding protein)
- IL21 (interleukin 21)
